Disease: primary autosomal recessive microcephaly 1
Species: Xenopus laevis
Database: Alliance of Genome Resources disease annotations
Description: A primary autosomal recessive microcephaly that has material basis in homozygous or compound heterozygous mutation in the MCPH1 gene on chromosome 8p23.
Identifier: DOID:0070285
Synonyms: MCPH1; PCC syndrome; premature chromosome condensation syndrome; premature chromosome condensation with microcephaly and mental retardation
Parent terms: is a autosomal recessive primary microcephaly
Evidence codes: IEA electronic annotation

Associated genes (2):
- mcph1.L (microcephalin 1 L homeolog): implicated via orthology, IEA based on MCPH1 (Hsa)
- mcph1.S (microcephalin 1 S homeolog): implicated via orthology, IEA based on MCPH1 (Hsa)
